# ost-alpha/ost-beta complex

Organism: Homo sapiens
Source: Harmonizome dataset COMPARTMENTS Text-mining Protein Localization Evidence Scores
Set type: cellular component
Association: protein-cellular component associations from automated text-mining of biomedical literature
Measurement: association by text-mining

A heterodimeric protein complex composed of Ost-alpha/SLC51A and Ost-beta/SLC51B subunits and involved in bile acid transport activity. (Gene Ontology, GO_0044731)

Genes (24):
- SLC51A (solute carrier family 51 member A)
- SLC51B (SLC51 subunit beta)
- SLC10A2 (solute carrier family 10 member 2)
- FABP6 (fatty acid binding protein 6)
- NR1H4 (nuclear receptor subfamily 1 group H member 4)
- CYP7A1 (cytochrome P450 family 7 subfamily A member 1)
- ABCC3 (ATP binding cassette subfamily C member 3)
- ABCB11 (ATP binding cassette subfamily B member 11)
- UGT2B4 (UDP glucuronosyltransferase family 2 member B4)
- SLC10A1 (solute carrier family 10 member 1)
- NR5A2 (nuclear receptor subfamily 5 group A member 2)
- ABCC4 (ATP binding cassette subfamily C member 4 (PEL blood group))
- SLCO1B3 (solute carrier organic anion transporter family member 1B3)
- FGF19 (fibroblast growth factor 19)
- CES1 (carboxylesterase 1)
- UGT1A6 (UDP glucuronosyltransferase family 1 member A6)
- SLCO1B1 (solute carrier organic anion transporter family member 1B1)
- ABCB4 (ATP binding cassette subfamily B member 4)
- NR0B2 (nuclear receptor subfamily 0 group B member 2)
- SULT2A1 (sulfotransferase family 2A member 1)
- FGF1 (fibroblast growth factor 1)
- UGT1A1 (UDP glucuronosyltransferase family 1 member A1)
- NR1I3 (nuclear receptor subfamily 1 group I member 3)
- PPIG (peptidylprolyl isomerase G)
